plasma cell leukemia
Xenopus tropicalis, Alliance of Genome Resources disease annotations

A plasma cell neoplasm that is characterized by the presence of a circulating clonal plasma cell count that exceeds 2x10^9/L or is 20% of the leukocyte differential count.

Identifier: DOID:9513
Synonyms: plasma cell leukaemia; plasma cell leukemias; plasmacytic leukaemia; plasmacytic leukemia; plasmacytic leukemias
Parent terms: is a multiple myeloma
Evidence codes: IEA electronic annotation

Associated genes (2):
- cd40 (CD40 molecule, TNF receptor superfamily member 5): implicated via orthology, IEA based on CD40 (Hsa)
- tert (telomerase reverse transcriptase): marker via orthology, IEA based on TERT (Hsa)
